# Lnc-BM

Organism: Homo sapiens
Source: LncTarD

Positively regulated targets (2):
- JAK2 (Janus kinase 2): Breast cancer, protein stability, cell metastasis(+); PMID 29130936
- STAT3 (signal transducer and activator of transcription 3): Breast cancer, cell metastasis(+); PMID 29130936
